# proximal neuron projection (GO:1990769)

Organism: Mus musculus
Source: miEAA, GO Annotations indirect mature

microRNAs (13):
- mmu-miR-362-5p
- mmu-miR-136-5p
- mmu-miR-200b-3p
- mmu-miR-374b-5p
- mmu-miR-200c-3p
- mmu-miR-26a-5p
- mmu-miR-429-3p
- mmu-miR-369-3p
- mmu-miR-1894-3p
- mmu-miR-539-5p
- mmu-miR-7b-5p
- mmu-let-7b-5p
- mmu-miR-17-5p
